Organism: Mus musculus
Source: miEAA, GO Annotations indirect mature

microRNAs (9):
mmu-miR-1192, mmu-miR-136-5p, mmu-miR-149-5p, mmu-miR-1912-3p, mmu-miR-340-5p, mmu-miR-495-3p, mmu-miR-541-5p, mmu-miR-669f-3p, mmu-miR-7b-5p

microRNA set: microspike (GO:0044393)
